Streptokinase Action Pathway
Rattus norvegicus, PathWhiz, Enrichment Map gene sets

Identifier: PW000304
Note: members projected from human orthologs

Genes (18):
F9 F10 Plat F12 F3 F2 Plg F13b F8 Col1a1 F13a1 Klkb1 Vkorc1 Fgg Fgb F7 Fga Ggcx
